Organism: Homo sapiens
Source: Enrichr library Elsevier Pathway Collection
Set type: genes taking part in a curated pathway
Resource: http://www.transgene.ru/disease-pathways/

Genes (58):
AKT1, BIRC2, BIRC3, CBL, CSF1, CSF1R, ELK1, FOS, GNAS, GSN, IKBKB, IL1B, IL1R1, IL1RAP, IL6, IL6R, IL6ST, IRAK1, IRAK4, JAK1, JAK2, JUN, MAP2K1, MAP2K2, MAP2K4,
MAP2K6, MAP2K7, MAP3K1, MAP3K14, MAP3K7, MAPK1, MAPK14, MAPK3, MAPK8, MITF, MYD88, NFATC1, NFKBIA, PLCG1, PTGER2, PTGER4, PTK2B, RAF1, SRC, STAT1, STAT3, SYK, TAB1, TAB2, TNFRSF11A,
TNFRSF11B, TNFSF11, TRAF2, TRAF5, TRAF6, TREM2, TYROBP, XIAP

Gene set: Osteoclast Activation in Gout
